Organism: Homo sapiens
Source: miEAA, miRTarBase mature

microRNAs (1):
- hsa-miR-335-5p

microRNA set: COL11A1
